GO term: detection of glucose
Species: Candida albicans SC5314
Database: Gene Ontology annotations
Description: The series of events in which a glucose stimulus is received by a cell and converted into a molecular signal.
Identifier: GO:0051594
Synonyms: glucose detection
Parent terms: is a detection of hexose stimulus; is a response to glucose
Aspect: biological process
Evidence codes: ISS sequence or structural similarity

Genes annotated directly (1):
- HGT12 (Hgt12p): acts upstream of or within, ISS PMID:16084700
